Organism: Homo sapiens
Source: Harmonizome dataset GO Biological Process Annotations 2015
Set type: biological process

Genes (241):
ARFGEF1, PPFIA1, TPM1, PFN1, RAC1, MYOC, SEMA5A, NPHS1, FMN1, DIXDC1, TENM1, CARMIL1, LIMK1, CAPG, NCKAP1, C15orf62, PAK1, BAIAP2, BST2, TWF2, SPTB, ADD2, NF2, MYADM, CYFIP1,
HDAC2, S100A10, KIRREL1, MLST8, PLEKHH2, PLEK, TMSB4X, ABL1, WASHC1, PHPT1, AP1AR, NTRK3, RHOQ, GMFG, PREX1, MAP3K1, GMFB, CFL2, PPM1F, RDX, PDGFRA, CXCL12, PTGER4, PPM1E, BRAF,
TMSB4Y, CDK5, WASL, LATS1, CCN2, BRK1, EVL, GPR65, TEK, NCKAP1L, SPTBN2, VASP, MYO1F, TMOD4, IQGAP2, TAC1, CSF1R, ALMS1, CCR7, FER, KANK1, GSN, LIMA1, TMOD2, CTSV,
PICK1, TSC1, ARPC5L, SHROOM2, ROCK2, ARPC2, ARHGEF15, VIL1, WASF1, PRKCE, ACTR3C, APOA1, CAPZA3, OR2A4, ASAP3, SMAD3, HCK, ALOX15, ILK, PRKN, LMOD3, S1PR1, GRB2, SPTA1, SPIRE1,
NTF3, CCL11, ABI2, VANGL2, CORO1B, BAIAP2L1, CSF3, RGCC, CAPZA1, ARHGEF10, ARF1, WNT4, ICAM1, CAPZB, GPM6B, SLC9A1, SPTAN1, BCAS3, KISS1R, CDC42EP1, ACTR2, CDC42EP2, CFL1, ARPC1A, SPECC1L,
DMTN, CORO1A, ARFIP1, CELSR1, RICTOR, MTOR, CDC42EP5, RASA1, SHANK3, SFRP1, F2RL1, EPHA5, ARAP1, JAM3, SPTBN1, EPS8, CRK, CCL21, GRHL3, PROX1, SORBS3, SPIRE2, BAG4, SPTBN4, SIGLEC15,
MTSS1, FZD10, ARPC1B, DLG1, LMOD2, ARPC5, NOX4, ARF6, TMOD3, DAPK3, MEF2C, SSH3, ARHGAP6, PDGFA, ADD1, SERPINF2, ARPC3, SDC4, ROCK1, AVIL, CDC42EP4, TRIM27, TACR1, ARFIP2, BMP10,
FHOD1, NCK2, SYNPO, WNT11, DLC1, SLIT2, HAX1, ARHGEF19, EDN1, RHOA, LMOD1, EFNA5, ITGB1BP1, TGFB1, CTTN, CCL26, ABL2, TWF1, NCK1, NEB, CDC42EP3, LRP1, RAPGEF3, HRAS, CDK5R1,
SCIN, TRIOBP, PRKCD, SHANK1, PAK3, PDGFRB, TMSB10, WAS, TACSTD2, CAV3, VILL, EPHA1, JMY, SPTBN5, SSH1, TMOD1, SH3BGRL3, SEMA3E, RHOD, MYLK3, CAPZA2, PDXP, INPP5K, HRG, CD2AP,
CCL24, EPHA3, WASF2, CCDC88A, F11R, CIT, ACTR3B, DSTN, FES, FHOD3, PTK2B, SSH2, PYCARD, PFN2, ACTR3, WHAMM

Set: regulation of actin cytoskeleton organization
Any process that modulates the frequency, rate or extent of the formation, arrangement of constituent parts, or disassembly of cytoskeletal structures comprising actin filaments and their associated proteins. (Gene Ontology, GO_0032956)
Link: http://amigo.geneontology.org/amigo/term/GO:0032956
